Wolfram syndrome 1
Rattus norvegicus, Rat Genome Database disease ontology annotations

An autosomal recessive disease that is characterized by diabetes mellitus, optic atrophy, and deafness as well as various other possible disorders and has material basis in autosomal recessive inheritance of homozygous or compound heterozygous mutation in the WFS1 gene on chromosome 4p16.1.

Identifier: DOID:0110629
Synonyms: diabetes mellitus AND insipidus with optic atrophy AND deafness; WFS1
Parent terms: is a autosomal recessive disease; is a Wolfram syndrome
Evidence codes: ISO sequence orthology; ISS sequence or structural similarity

Genes annotated directly (1):
- Wfs1 (wolframin ER transmembrane glycoprotein): ISO from OMIM; ISO from ClinVar PMID:10521293; ISS from MouseDO
